Vomiting (part 1 of 2)
Homo sapiens, Human Phenotype Ontology gene annotations

Forceful ejection of the contents of the stomach through the mouth by means of a series of involuntary spasmic contractions.

Identifier: HP:0002013
Synonyms: Emesis; Throwing up
Parent terms: is a Nausea and vomiting
Child terms with annotated genes: Episodic vomiting (78); Projectile vomiting (4); Bilious emesis (14)

Genes with this phenotype in their diseases (352):
- AAAS: Triple A syndrome (ORPHA:869, frequent)
- AASS: Hyperlysinemia (ORPHA:2203, occasional)
- ABCB1 (ATP binding cassette subfamily B member 1): ENCEPHALOPATHY, ACUTE TRANSIENT (OMIM:620950, 3/3)
- ABCC6 (ATP binding cassette subfamily C member 6): Generalized arterial calcification of infancy (ORPHA:51608, occasional)
- ABCC8: DEND syndrome (ORPHA:79134, occasional)
- ACAD8: Isobutyryl-CoA dehydrogenase deficiency (ORPHA:79159, occasional)
- ACADM: medium chain acyl-CoA dehydrogenase deficiency (OMIM:201450); Medium chain acyl-CoA dehydrogenase deficiency (ORPHA:42, frequent)
- ACADVL (acyl-CoA dehydrogenase very long chain): Very long chain acyl-CoA dehydrogenase deficiency (ORPHA:26793, very rare)
- ACAT1: Beta-ketothiolase deficiency (ORPHA:134, very frequent); beta-ketothiolase deficiency (OMIM:203750)
- ACSF3: combined malonic and methylmalonic acidemia (OMIM:614265); Combined malonic and methylmalonic acidemia (ORPHA:289504, occasional)
- ACSL5: diarrhea 13 (OMIM:620357, 5/5)
- ACTG2: visceral myopathy 1 (OMIM:155310)
- ACY1 (aminoacylase 1): Aminoacylase 1 deficiency (ORPHA:137754, occasional)
- ADNP: Helsmoortel-Van der Aa syndrome (ORPHA:404448, occasional)
- AGR2: respiratory infections, recurrent, and failure to thrive with or without diarrhea (OMIM:620233, 2/13)
- AIP: Prolactinoma (ORPHA:2965, frequent)
- ALAD: porphyria due to ALA dehydratase deficiency (OMIM:612740)
- ALDH18A1: hereditary spastic paraplegia 9A (OMIM:601162); Autosomal dominant cutis laxa (ORPHA:90348, very rare)
- ALDOB: hereditary fructose intolerance (OMIM:229600); Hereditary fructose intolerance (ORPHA:469, occasional)
- ALG11: ALG11-congenital disorder of glycosylation (OMIM:613661, 2/2)
- ALG3: ALG3-congenital disorder of glycosylation (OMIM:601110)
- ALG8: ALG8-CDG (ORPHA:79325, occasional); ALG8-congenital disorder of glycosylation (OMIM:608104, 1/2)
- ALG9 (ALG9 alpha-1,2-mannosyltransferase): ALG9-CDG (ORPHA:79328, occasional)
- ALPL: infantile hypophosphatasia (OMIM:241500)
- ALX4: Enlarged parietal foramina (ORPHA:60015, occasional)
- AMN: Imerslund-Gräsbeck syndrome (ORPHA:35858, occasional)
- ANAPC1: Rothmund-Thomson syndrome type 1 (ORPHA:221008, occasional)
- AQP2: diabetes insipidus, nephrogenic, autosomal (OMIM:125800)
- ARG1: arginase deficiency (OMIM:207800)
- ASL: Argininosuccinic aciduria (ORPHA:23, frequent); argininosuccinic aciduria (OMIM:207900)
- ASPA: Severe Canavan disease (ORPHA:314911, frequent)
- ASS1: citrullinemia type I (OMIM:215700)
- ASXL1: Bohring-Opitz syndrome (ORPHA:97297, frequent)
- ASXL3 (ASXL transcriptional regulator 3): Bainbridge-Ropers syndrome (OMIM:615485, 1/1)
- ATP1A2: Alternating hemiplegia of childhood (ORPHA:2131, frequent)
- ATP1A3: Alternating hemiplegia of childhood (ORPHA:2131, frequent)
- ATP6V0A4: renal tubular acidosis, distal, 3, with or without sensorineural hearing loss (OMIM:602722)
- ATP6V1B1: renal tubular acidosis, distal, 2, with progressive sensorineural hearing loss (OMIM:267300, 3/3)
- ATP7B: Wilson disease (OMIM:277900, 1/3); Wilson disease (ORPHA:905, occasional)
- ATRX: intellectual disability-hypotonic facies syndrome, X-linked, 1 (OMIM:309580)
- AVP: Hereditary arginine vasopressin deficiency (ORPHA:30925, frequent)
- AVPR2 (arginine vasopressin receptor 2): diabetes insipidus, nephrogenic, X-linked (OMIM:304800)
- BCKDHA: maple syrup urine disease type 1A (OMIM:248600)
- BOLA3: multiple mitochondrial dysfunctions syndrome 2 (OMIM:614299)
- BRAF: cardiofaciocutaneous syndrome 1 (OMIM:115150)
- BSND: Bartter syndrome type 4 (ORPHA:89938, occasional)
- BTD: biotinidase deficiency (OMIM:253260)
- CACNA1A: Alternating hemiplegia of childhood (ORPHA:2131, frequent); Benign paroxysmal torticollis of infancy (ORPHA:71518, frequent)
- CARD8 (caspase recruitment domain family member 8): inflammatory bowel disease 30 (OMIM:619079, 1/3)
- CAV1: partial lipodystrophy, congenital cataracts, and neurodegeneration syndrome (OMIM:606721, 1/2)
- CD46: HELLP syndrome (ORPHA:244242, occasional)
- CD55: protein-losing enteropathy (OMIM:226300, 6/11)
- CDH23: Prolactinoma (ORPHA:2965, frequent); TSH-secreting pituitary adenoma (ORPHA:91347, frequent)
- CDKN1B: Multiple endocrine neoplasia type 1 (ORPHA:652, occasional)
- CDKN2B: Multiple endocrine neoplasia type 1 (ORPHA:652, occasional)
- CDON: Midline interhemispheric variant of holoprosencephaly (ORPHA:93926, frequent); Lobar holoprosencephaly (ORPHA:93924, occasional); Alobar holoprosencephaly (ORPHA:93925, frequent); 1 more
- CFH (complement factor H): HELLP syndrome (ORPHA:244242, occasional)
- CFI: HELLP syndrome (ORPHA:244242, occasional)
- CLCNKA: Bartter syndrome type 4 (ORPHA:89938, occasional)
- CLCNKB: Bartter syndrome type 4 (ORPHA:89938, occasional)
- CLDN16 (claudin 16): renal hypomagnesemia 3 (OMIM:248250, 8/24)
- CLMP: congenital short bowel syndrome, autosomal recessive (OMIM:615237, 1/1)
- COA8: Non-progressive predominantly posterior cavitating leukoencephalopathy with peripheral neuropathy (ORPHA:436271, occasional)
- COL1A1: Classical Ehlers-Danlos syndrome (ORPHA:287, frequent)
- COL25A1: Congenital fibrosis of extraocular muscles (ORPHA:45358, occasional)
- COL4A5: X-linked Alport syndrome-diffuse leiomyomatosis (ORPHA:1018, frequent)
- COL4A6: X-linked Alport syndrome-diffuse leiomyomatosis (ORPHA:1018, frequent)
- COL5A1: Classical Ehlers-Danlos syndrome (ORPHA:287, frequent)
- COL5A2: Classical Ehlers-Danlos syndrome (ORPHA:287, frequent)
- CPOX: harderoporphyria (OMIM:618892); hereditary coproporphyria (OMIM:121300)
- CPS1: carbamoyl phosphate synthetase I deficiency disease (OMIM:237300)
- CPT2: Carnitine Palmitoyltransferase II Deficiency, Infantile (OMIM:600649); carnitine palmitoyl transferase II deficiency, neonatal form (OMIM:608836, 1/2)
- CRIPTO: Midline interhemispheric variant of holoprosencephaly (ORPHA:93926, frequent); Lobar holoprosencephaly (ORPHA:93924, occasional); Alobar holoprosencephaly (ORPHA:93925, frequent); 1 more
- CTNNB1: Pediatric hepatocellular carcinoma (ORPHA:33402, frequent)
- CTNS: Infantile nephropathic cystinosis (ORPHA:411629, very frequent); Juvenile nephropathic cystinosis (ORPHA:411634, frequent)
- CTRC: Tropical pancreatitis (ORPHA:103918, occasional)
- CUBN: Imerslund-Gräsbeck syndrome (ORPHA:35858, occasional)
- CYC1: mitochondrial complex III deficiency nuclear type 6 (OMIM:615453, 2/2)
- CYP11A1: 46,XY difference of sex development-adrenal insufficiency due to CYP11A1 deficiency (ORPHA:168558, very frequent); Inherited isolated adrenal insufficiency due to partial CYP11A1 deficiency (ORPHA:289548, very frequent)
- CYP11B2: corticosterone methyloxidase type 1 deficiency (OMIM:203400); Early-onset familial hypoaldosteronism (ORPHA:556030, frequent)
- CYP24A1: hypercalcemia, infantile, 1 (OMIM:143880)
- DBH: Dopamine beta-hydroxylase deficiency (ORPHA:230, occasional)
- DGAT1: congenital diarrhea 7 with exudative enteropathy (OMIM:615863)
- DGUOK: mitochondrial DNA depletion syndrome 3 (hepatocerebral type) (OMIM:251880)
- DHCR7: Smith-Lemli-Opitz syndrome (OMIM:270400)
- DISP1: Midline interhemispheric variant of holoprosencephaly (ORPHA:93926, frequent); Lobar holoprosencephaly (ORPHA:93924, occasional); Alobar holoprosencephaly (ORPHA:93925, frequent); 1 more
- DLD (dihydrolipoamide dehydrogenase): Pyruvate dehydrogenase E3 deficiency (ORPHA:2394, very frequent)
- DLL1: Midline interhemispheric variant of holoprosencephaly (ORPHA:93926, frequent); Lobar holoprosencephaly (ORPHA:93924, occasional); Alobar holoprosencephaly (ORPHA:93925, frequent); 1 more
- DOLK: DK1-congenital disorder of glycosylation (OMIM:610768, 1/4)
- DPYS: Dihydropyrimidinuria (ORPHA:38874, occasional)
- DYRK1A: Intellectual disability syndrome due to a DYRK1A point mutation (ORPHA:464311, occasional)
- EDNRA: migraine (OMIM:157300)
- EGFR: inflammatory skin and bowel disease, neonatal, 2 (OMIM:616069)
- ELN: Autosomal dominant cutis laxa (ORPHA:90348, very rare)
- ELP1: Riley-Day syndrome (OMIM:223900)
- ENPP1: Generalized arterial calcification of infancy (ORPHA:51608, occasional)
- EPCAM: Congenital tufting enteropathy (ORPHA:92050, very rare)
- ERBB3: visceral neuropathy, familial, 1, autosomal recessive (OMIM:243180)
- ESR1 (estrogen receptor 1): migraine (OMIM:157300)
- ETFA: multiple acyl-CoA dehydrogenase deficiency (OMIM:231680)
- ETFB: multiple acyl-CoA dehydrogenase deficiency (OMIM:231680)
- ETFDH: multiple acyl-CoA dehydrogenase deficiency (OMIM:231680)
- F12 (coagulation factor XII): hereditary angioedema type 3 (OMIM:610618)
- FARSB: Rajab interstitial lung disease with brain calcifications 1 (OMIM:613658, 1/1)
- FBLN5: Autosomal dominant cutis laxa (ORPHA:90348, very rare)
- FBP1: Fructose-1,6-bisphosphatase deficiency (ORPHA:348, frequent)
- FBXL4: mitochondrial DNA depletion syndrome 13 (OMIM:615471, 3/5)
- FBXO11: intellectual developmental disorder with dysmorphic facies and behavioral abnormalities (OMIM:618089, 1/20)
- FBXO22: Tayoun-Maawali syndrome (OMIM:621184, 4/15)
- FEM1B: neurodevelopmental disorder with behavioral, ear, and skeletal abnormalities (OMIM:621263, 1/1)
- FGF8: Midline interhemispheric variant of holoprosencephaly (ORPHA:93926, frequent); Lobar holoprosencephaly (ORPHA:93924, occasional); Alobar holoprosencephaly (ORPHA:93925, frequent); 1 more
- FGFR1: Lobar holoprosencephaly (ORPHA:93924, occasional); Semilobar holoprosencephaly (ORPHA:220386, frequent)
- FH: Fumaric aciduria (ORPHA:24, occasional)
- FLNA: Melnick-Needles syndrome (OMIM:309350, 1/1); intestinal pseudoobstruction, neuronal, chronic idiopathic, X-linked (OMIM:300048)
- FOCAD: liver disease, severe congenital (OMIM:619991, 4/14)
- FOXH1 (forkhead box H1): Midline interhemispheric variant of holoprosencephaly (ORPHA:93926, frequent); Lobar holoprosencephaly (ORPHA:93924, occasional); Alobar holoprosencephaly (ORPHA:93925, frequent); 1 more
- FOXP3: Immune dysregulation-polyendocrinopathy-enteropathy-X-linked syndrome (ORPHA:37042, occasional)
- FOXRED1: Isolated complex I deficiency (ORPHA:2609, very frequent)
- GALC: Infantile Krabbe disease (ORPHA:206436, occasional); Krabbe disease (OMIM:245200)
- GALE: galactose epimerase deficiency (OMIM:230350)
- GALT: classic galactosemia (OMIM:230400, 1/1); Classic galactosemia (ORPHA:79239, frequent)
- GAN: giant axonal neuropathy 1 (OMIM:256850, 1/1)
- GAS1 (growth arrest specific 1): Midline interhemispheric variant of holoprosencephaly (ORPHA:93926, frequent); Lobar holoprosencephaly (ORPHA:93924, occasional); Alobar holoprosencephaly (ORPHA:93925, frequent); 1 more
- GBA1 (glucosylceramidase beta 1): Gaucher disease type 2 (ORPHA:77260, frequent)
- GFAP: Alexander disease type I (ORPHA:363717, very rare)
- GFM2: Combined oxidative phosphorylation defect type 39 (ORPHA:565624, occasional)
- GHSR: Short stature due to GHSR deficiency (ORPHA:314811, very frequent)
- GK (glycerol kinase): inborn glycerol kinase deficiency (OMIM:307030, 1/1)
- GLA: Fabry disease (OMIM:301500)
- GLI2 (GLI family zinc finger 2): Midline interhemispheric variant of holoprosencephaly (ORPHA:93926, frequent); Lobar holoprosencephaly (ORPHA:93924, occasional); Alobar holoprosencephaly (ORPHA:93925, frequent); 1 more
- GMPPA: Triple A syndrome (ORPHA:869, frequent)
- GPD1: transient infantile hypertriglyceridemia and hepatosteatosis (OMIM:614480, 3/10)
- GRB10 (growth factor receptor bound protein 10): Silver-Russell syndrome due to maternal uniparental disomy of chromosome 7 (ORPHA:96182, occasional)
- HADH: Hyperinsulinism due to short chain 3-hydroxylacyl-CoA dehydrogenase deficiency (ORPHA:71212, very frequent)
- HELLPAR: HELLP syndrome (ORPHA:244242, occasional)
- HIBCH: Neurodegeneration due to 3-hydroxyisobutyryl-CoA hydrolase deficiency (ORPHA:88639, very frequent)
- HIKESHI: leukodystrophy, hypomyelinating, 13 (OMIM:616881, 1/6)
- HLA-DQA1: celiac disease (OMIM:212750)
- HLA-DQB1: celiac disease (OMIM:212750)
- HLCS: holocarboxylase synthetase deficiency (OMIM:253270)
- HMBS: acute intermittent porphyria (autosomal dominant) (OMIM:176000)
- HMGCS2 (3-hydroxy-3-methylglutaryl-CoA synthase 2): 3-hydroxy-3-methylglutaryl-CoA synthase deficiency (OMIM:605911, 1/1)
- HNF4A: Congenital hyperinsulinism due to HNF4A deficiency (ORPHA:263455, frequent)
- HPRT1: Lesch-Nyhan syndrome (OMIM:300322)
- HSD3B2: Congenital adrenal hyperplasia due to 3-beta-hydroxysteroid dehydrogenase deficiency (ORPHA:90791, frequent)
- INPP4A: neurodevelopmental disorder with growth impairment, quadriparesis, and poor or absent speech (OMIM:621354, 2/2)
- IRAK1: Pediatric systemic lupus erythematosus (ORPHA:93552, occasional)
- ITGB4: Epidermolysis bullosa simplex with pyloric atresia (ORPHA:158684, frequent)
- IVD: Isovaleric acidemia (ORPHA:33, frequent); isovaleric acidemia (OMIM:243500)
- KARS1: leukoencephalopathy, progressive, infantile-onset, with or without deafness (OMIM:619147, 1/1); Early-onset progressive leukoencephalopathy-central nervous system calcification-deafness-visual impairment syndrome (ORPHA:3240, occasional)
- KCNJ1: Bartter disease type 2 (OMIM:241200)
- KCNJ11 (potassium inwardly rectifying channel subfamily J member 11): DEND syndrome (ORPHA:79134, occasional)
- KDM6B: neurodevelopmental disorder with coarse facies and mild distal skeletal abnormalities (OMIM:618505, 1/1)
- KICS2: autosomal recessive intellectual developmental disorder 83 (OMIM:621100, 1/7)
- KIF21A: Congenital fibrosis of extraocular muscles (ORPHA:45358, occasional)
- KIT: Cutaneous mastocytoma (ORPHA:79455, occasional)
- KMT2E: O'Donnell-Luria-Rodan syndrome (OMIM:618512)
- KRAS: cardiofaciocutaneous syndrome 1 (OMIM:115150)
- KYNU: encephalopathy due to hydroxykynureninuria (OMIM:236800, 1/1)
- LAMA3: Severe generalized junctional epidermolysis bullosa (ORPHA:79404, occasional)
- LAMB3: Severe generalized junctional epidermolysis bullosa (ORPHA:79404, occasional)
- LAMC2: Severe generalized junctional epidermolysis bullosa (ORPHA:79404, occasional)
- LIG3: Mitochondrial neurogastrointestinal encephalomyopathy (ORPHA:298, very frequent)
- LIPA: Wolman disease (OMIM:620151, 1/1); lysosomal acid lipase deficiency (OMIM:278000, 1/4)
- LPL: familial lipoprotein lipase deficiency (OMIM:238600)
- LRPPRC: congenital lactic acidosis, Saguenay-Lac-Saint-Jean type (OMIM:220111, 1/10)
- MAP2K1: cardiofaciocutaneous syndrome 1 (OMIM:115150)
- MAP2K2: cardiofaciocutaneous syndrome 1 (OMIM:115150)
- MARS1: severe early-onset pulmonary alveolar proteinosis due to MARS deficiency (OMIM:615486, 1/1)
- MC2R: Familial glucocorticoid deficiency (ORPHA:361, frequent)
- MCCC1: 3-methylcrotonyl-CoA carboxylase 1 deficiency (OMIM:210200)
- MCCC2: 3-methylcrotonyl-CoA carboxylase 2 deficiency (OMIM:210210)
- MED12: cholestasis-pigmentary retinopathy-cleft palate syndrome (OMIM:301068, 1/4)
- MEFV: autosomal recessive familial Mediterranean fever (OMIM:249100, 34/446)
- MEN1 (menin 1): Prolactinoma (ORPHA:2965, frequent); Multiple endocrine neoplasia type 1 (ORPHA:652, occasional)
- MET: Pediatric hepatocellular carcinoma (ORPHA:33402, frequent)
- MLYCD: malonic aciduria (OMIM:248360); Malonic aciduria (ORPHA:943, occasional)
- MMAA: methylmalonic aciduria, cblA type (OMIM:251100)
- MMAB: methylmalonic aciduria, cblB type (OMIM:251110)
- MMACHC: methylmalonic aciduria and homocystinuria type cblC (OMIM:277400, 1/3)
- MMUT: methylmalonic aciduria due to methylmalonyl-CoA mutase deficiency (OMIM:251000, 81/266)
- MPI: MPI-CDG (ORPHA:79319, frequent); MPI-congenital disorder of glycosylation (OMIM:602579, 2/2)
- MPV17: mitochondrial DNA depletion syndrome 6 (hepatocerebral type) (OMIM:256810, 15/30)
- MRAP (melanocortin 2 receptor accessory protein): Familial glucocorticoid deficiency (ORPHA:361, frequent)
- MRPL39: combined oxidative phosphorylation deficiency 59 (OMIM:620646, 2/3)
- MRPS7: combined oxidative phosphorylation deficiency 34 (OMIM:617872, 1/2)
- MSX2: Enlarged parietal foramina (ORPHA:60015, occasional)
- MT-CO1: MELAS (ORPHA:550, frequent)
- MT-CO2: MELAS (ORPHA:550, frequent)
- MT-CO3: MELAS (ORPHA:550, frequent)
- MT-CYB: Histiocytoid cardiomyopathy (ORPHA:137675, occasional)
- MT-ND1: Isolated complex I deficiency (ORPHA:2609, very frequent); MELAS (ORPHA:550, frequent)
- MT-ND2: Isolated complex I deficiency (ORPHA:2609, very frequent)
- MT-ND3 (mitochondrially encoded NADH dehydrogenase 3): Isolated complex I deficiency (ORPHA:2609, very frequent)
- MT-ND4: MELAS (ORPHA:550, frequent)
- MT-ND5 (mitochondrially encoded NADH dehydrogenase 5): MELAS (ORPHA:550, frequent)
- MT-ND6: MELAS (ORPHA:550, frequent)
- MT-TF: MELAS (ORPHA:550, frequent)
